microRNA set: Prostatic neoplasms
Species: Homo sapiens
Database: miEAA, MNDR precursor

microRNAs (148):
hsa-let-7d, hsa-mir-25, hsa-mir-330, hsa-mir-22, hsa-mir-378a, hsa-mir-153-2, hsa-mir-574, hsa-mir-195, hsa-mir-200c, hsa-mir-301b, hsa-mir-181a-2, hsa-mir-765, hsa-mir-122, hsa-mir-124-1, hsa-mir-184, hsa-mir-124-2, hsa-mir-34a, hsa-mir-29b-1, hsa-mir-185, hsa-mir-27b, hsa-mir-521-2, hsa-mir-100, hsa-mir-378e, hsa-mir-375, hsa-mir-29b-2,
hsa-mir-16-1, hsa-let-7a-2, hsa-mir-145, hsa-mir-101-2, hsa-mir-491, hsa-mir-148a, hsa-mir-196a-1, hsa-mir-181a-1, hsa-mir-205, hsa-mir-224, hsa-mir-378d-1, hsa-mir-151b, hsa-mir-296, hsa-mir-146a, hsa-mir-191, hsa-mir-98, hsa-mir-378d-2, hsa-mir-129-1, hsa-mir-335, hsa-mir-378c, hsa-mir-1-1, hsa-mir-301a, hsa-mir-320a, hsa-mir-196b, hsa-mir-218-1,
hsa-mir-24-1, hsa-mir-126, hsa-mir-193b, hsa-mir-452, hsa-mir-222, hsa-mir-99b, hsa-mir-199a-2, hsa-mir-132, hsa-mir-340, hsa-mir-221, hsa-let-7a-1, hsa-mir-26a-2, hsa-mir-130a, hsa-mir-613, hsa-mir-21, hsa-mir-373, hsa-mir-26b, hsa-mir-513a-1, hsa-mir-194-1, hsa-mir-17, hsa-mir-218-2, hsa-mir-181d, hsa-let-7g, hsa-mir-539, hsa-mir-96,
hsa-mir-194-2, hsa-let-7b, hsa-mir-181b-1, hsa-mir-101-1, hsa-let-7c, hsa-mir-141, hsa-mir-128-1, hsa-mir-182, hsa-mir-378h, hsa-mir-378b, hsa-let-7i, hsa-mir-1296, hsa-mir-106a, hsa-mir-135b, hsa-mir-95, hsa-mir-409, hsa-mir-421, hsa-mir-198, hsa-mir-27a, hsa-mir-15a, hsa-mir-26a-1, hsa-mir-151a, hsa-mir-193a, hsa-mir-486-1, hsa-mir-127,
hsa-mir-378i, hsa-mir-498, hsa-mir-629, hsa-mir-503, hsa-mir-30c-2, hsa-mir-107, hsa-mir-149, hsa-mir-23b, hsa-mir-125b-1, hsa-mir-124-3, hsa-mir-99a, hsa-mir-204, hsa-mir-130b, hsa-mir-199a-1, hsa-mir-146b, hsa-mir-200b, hsa-mir-92a-2, hsa-mir-125b-2, hsa-mir-181b-2, hsa-mir-30c-1, hsa-mir-133a-1, hsa-mir-200a, hsa-mir-488, hsa-mir-32, hsa-mir-19b-1,
hsa-mir-29a, hsa-mir-16-2, hsa-mir-31, hsa-mir-521-1, hsa-mir-520c, hsa-mir-143, hsa-mir-30d, hsa-mir-1301, hsa-mir-642a, hsa-mir-133a-2, hsa-mir-34c, hsa-mir-15b, hsa-mir-152, hsa-mir-106b, hsa-mir-616, hsa-mir-1-2, hsa-mir-642b, hsa-mir-370, hsa-mir-92a-1, hsa-mir-519d, hsa-mir-20a, hsa-mir-153-1, hsa-mir-203a
